Organism: Xenopus laevis
Source: Alliance of Genome Resources disease annotations
Evidence codes: IEA electronic annotation

Associated genes (2):
- pgam2.S (phosphoglycerate mutase 2 S homeolog): implicated via orthology, IEA based on PGAM2 (Hsa)
- pgam2.L (phosphoglycerate mutase 2 L homeolog): implicated via orthology, IEA based on PGAM2 (Hsa)

Disease: glycogen storage disease X
A glycogen storage disease that has material basis in homozygous or compound heterozygous mutation in the PGAM2 gene, which encodes muscle phosphoglycerate mutase, on chromosome 7p13.
Identifier: DOID:0061285
Synonyms: Deficiency Mutase Phosphoglycerate; Dimauro Disease; GLYCOGEN STORAGE DISEASE TYPE X; Gsd10; Gsd X; Human muscle phosphoglycerate mutase deficiency
Parent terms: is a autosomal recessive disease; is a muscular disease; is a glycogen storage disease; is a kidney disease
